non-syndromic X-linked intellectual disability 99
Rattus norvegicus, Rat Genome Database disease ontology annotations

A non-syndromic X-linked intellectual disability characterized by developmental delay, hypotonia, and variable behavioral abnormalities that has material basis in hemizygous mutation in the USP9X gene on chromosome Xp11.4.

Identifier: DOID:0112026
Synonyms: MRX99; XLID99; X-linked intellectual developmental disorder 99; X-linked intellectual disability 99; X-linked mental retardation 99
Parent terms: is a non-syndromic X-linked intellectual disability; is a X-linked recessive disease
Evidence codes: ISO sequence orthology

Genes annotated directly (1):
- Usp9x (ubiquitin specific peptidase 9, X-linked): ISO from OMIM; ISO from ClinVar PMID:25741868
